# eRF1 methyltransferase complex

Organism: Sus scrofa
Source: Gene Ontology annotations
Aspect: cellular component
Evidence codes: IBA biological aspect of ancestor

A protein complex required for the methylation of a glutamine (Gln) residue in the protein release factor eRF1. In S. cerevisiae, this complex consists of at least Trm112p and Mtq2p.

Genes annotated directly (1):
- HEMK2 (HemK methyltransferase 2, ETF1 glutamine and histone H4 lysine): part of, IBA

Identifier: GO:0035657
Synonyms: eRF1 MTase complex
Parent terms: is a methyltransferase complex
